Set: LINC02506
Species: Homo sapiens
Database: Enrichr library lncHUB lncRNA Co-Expression
Set type: genes whose expression correlates most with the named gene across public RNA-seq samples
Resource: https://amp.pharm.mssm.edu/lnchub/

Genes (100):
APOA2, OR8A1, CYP7A1, ABHD8, SSX1, LSM2, LRRTM1, GALK1, DCAF8L2, TRIM27, F13B, UGT2B4, GPS1, TMEM14B, F2, RBP4, AKR1C8, OR8G5, TUBA3C, NAA11, AMBP, AGXT, ZNF595, PCYT2, TAF11,
CCL16, STRC, KLHL14, RNF5, CCDC167, C1orf53, SSX7, AHSG, TMCO6, SSX4B, WT1, HRG, ABCG5, PAQR9, SNRPC, C2orf68, ABCG8, ARID3C, HOXB4, ZSCAN16, CCDC194, SLC38A3, NPB, TMEM269, CSNK2B,
KNG1, NDUFC2-KCTD14, APOB, ZNF691, COX7B2, SLC25A10, NDUFB9, PPP4R3C, LIPT2, NIPSNAP1, NR2F6, AKR1C4, AGBL5, RFPL4B, DNAAF2, MBNL3, MIX23, TF, ZNF572, GC, APOC4-APOC2, MST1, RPS10, IMPG2, PROC,
BABAM1, TGIF2LX, SERPIND1, ZBTB12, GTF2H4, GBP7, GLYCTK, ZNF563, APOM, PBX2, ITIH1, MLXIPL, ZNF679, APOC2, SOX12, ALB, SSX4, APOH, F10, TATDN1, SMLR1, CPB2, SLCO6A1, SIRT5, OST4
